Organism: Homo sapiens
Source: Enrichr library Elsevier Pathway Collection
Set type: genes taking part in a curated pathway
Resource: http://www.transgene.ru/disease-pathways/

Genes (21):
- IL17F (interleukin 17F)
- CREB1 (cAMP responsive element binding protein 1)
- RAF1 (Raf-1 proto-oncogene, serine/threonine kinase)
- IL33 (interleukin 33)
- MAPK1 (mitogen-activated protein kinase 1)
- ICAM1 (intercellular adhesion molecule 1)
- MAPKAPK2 (MAPK activated protein kinase 2)
- IKBKG (inhibitor of nuclear factor kappa B kinase regulatory subunit gamma)
- TRAF3IP2 (TRAF3 interacting protein 2)
- IL17RA (interleukin 17 receptor A)
- IGF1 (insulin like growth factor 1)
- MAP2K2 (mitogen-activated protein kinase kinase 2)
- IL33R (interleukin 33 receptor)
- NFKBIA (NFKB inhibitor alpha)
- TRAF6 (TNF receptor associated factor 6)
- IL11 (interleukin 11)
- MAP3K7 (mitogen-activated protein kinase kinase kinase 7)
- IL17RC (interleukin 17 receptor C)
- MAP2K1 (mitogen-activated protein kinase kinase 1)
- CCL20 (C-C motif chemokine ligand 20)
- MAPK3 (mitogen-activated protein kinase 3)

Set: IL17F Signaling in Bronchial Epithelial Cell in Asthma
